X-linked monogenic disease
Homo sapiens, Alliance of Genome Resources disease annotations

A monogenic disease that has material basis in mutations in genes on the X chromosome.

Identifier: DOID:0050735
Synonyms: Genetic Diseases, X Chromosome Linked; X-linked disease; X-linked genetic disease; X-linked inheritance
Parent terms: is a monogenic disease
Child terms with annotated genes: X-linked nonsyndromic deafness (9); Ogden syndrome (2); X-linked hereditary ataxia (2); congenital nonspherocytic hemolytic anemia 1 (1); dilated cardiomyopathy 3C (1); X-linked cleft palate with or without ankyloglossia (1); developmental and epileptic encephalopathy 90 (1); X-linked spermatogenic failure 4 (1); X-linked spermatogenic failure 5 (1); X-linked spermatogenic failure 6 (1); X-linked spermatogenic failure 8 (1); X-linked dominant disease (61); X-linked recessive disease (241); ovarian dysgenesis 2 (1); reducing body myopathy 1B (1); VEXAS syndrome (1); primary ovarian insufficiency 1 (1); cataract 40 (1); retinitis pigmentosa 3 (3); retinitis pigmentosa 2 (2); dilated cardiomyopathy 3B (1); X-linked cone-rod dystrophy 1 (1); X-linked exudative vitreoretinopathy 2 (1); X-linked cardiac valvular dysplasia (1); 46,XY sex reversal 2 (1); X-linked panhypopituitarism (2); TARP syndrome (1); Melnick-Needles syndrome (1); syndromic microphthalmia 13 (1); Abruzzo-Erickson syndrome (1); X-linked reticulate pigmentary disorder (1); Meester-Loeys syndrome (1); congenital bilateral absence of vas deferens (2); X-linked thrombophilia due to factor IX defect (1); McLeod syndrome (1); X-linked retinitis pigmentosa and sinorespiratory infections (1); alpha-thalassemia myelodysplasia syndrome (1); terminal osseous dysplasia (1); corpus callosum agenesis-abnormal genitalia syndrome (1); X-linked lissencephaly 2 (1); X-linked lissencephaly 1 (1); favism (1); Fabry disease (6); androgen insensitivity syndrome (3); combined T cell and B cell immunodeficiency (26); Isolated Noncompaction of the Ventricular Myocardium (18); X-Linked Macular Dystrophy (1); X-Linked Intellectual Developmental Disorders (154); Congenital Heart Defects, X-Linked (1); Epilepsy, X-linked, with or without impaired intellectual development and dysmorphic features (1); ornithine carbamoyltransferase deficiency (2); Choroideremia (2)
Further genes annotated only to more specific terms: 418
Evidence codes: IAGP association of genotype and phenotype

Associated genes: implicated, IAGP (4):
AR, IKBKG, L1CAM, XIST
